# dendritic cell, fallopian tube

Organism: Homo sapiens
Source: Human Reference Atlas ASCT+B tables
Organ: fallopian tube
References: https://doi.org/10.1016/j.celrep.2021.108978

Gene markers (1):
LYZ

Protein markers (1):
ITGAX

Located in: lamina propria of Fallopian tube intramural segment; lamina propria of Fallopian tube isthmus; lamina propria Fallopian tube ampulla; lamina propria of Fallopian tube infundibulum; lamina propria of Fallopian tube fimbria
